Phenotype: respiratory growth: increased rate (ethanol | glycerol)
Species: Saccharomyces cerevisiae S288C
Database: Saccharomyces Genome Database phenotype annotations
Parent terms: is a respiratory growth: increased rate

Genes whose perturbation gives this phenotype (133):
- YCR064C: null, homozygous diploid, competitive growth, YEP (non-fermentable carbon source) PMID:16738548
- ARF1 (Arf family GTPase ARF1): null, homozygous diploid, competitive growth, YEP (non-fermentable carbon source) PMID:16738548
- YNL109W: null, homozygous diploid, competitive growth, YEP (non-fermentable carbon source) PMID:16738548
- RAD55 (putative DNA-dependent ATPase RAD55): null, homozygous diploid, competitive growth, YEP (non-fermentable carbon source) PMID:16738548
- SYO1 (Syo1p): null, homozygous diploid, competitive growth, YEP (non-fermentable carbon source) PMID:16738548
- RPS30A (40S ribosomal protein eS30 RPS30A): null, homozygous diploid, competitive growth, YEP (non-fermentable carbon source) PMID:16738548
- PEX10 (ubiquitin-protein ligase peroxin 10): null, homozygous diploid, competitive growth, YEP (non-fermentable carbon source) PMID:16738548
- MDM35 (Mdm35p): null, homozygous diploid, competitive growth, YEP (non-fermentable carbon source) PMID:16738548
- RPL34A (60S ribosomal protein eL34 RPL34A): null, homozygous diploid, competitive growth, YEP (non-fermentable carbon source) PMID:16738548
- SWM2 (Swm2p): null, homozygous diploid, competitive growth, YEP (non-fermentable carbon source) PMID:16738548
- YML012C-A: null, homozygous diploid, competitive growth, YEP (non-fermentable carbon source) PMID:16738548
- TOP1 (DNA topoisomerase 1): null, homozygous diploid, competitive growth, YEP (non-fermentable carbon source) PMID:16738548
- YGR122W (uncharacterized protein): null, homozygous diploid, competitive growth, YEP (non-fermentable carbon source) PMID:16738548
- REG1 (protein phosphatase regulator REG1): null, homozygous diploid, competitive growth, YEP (non-fermentable carbon source) PMID:16738548
- NOP12 (rRNA-processing protein NOP12): null, homozygous diploid, competitive growth, YEP (non-fermentable carbon source) PMID:16738548
- LST7 (Lst7p): null, homozygous diploid, competitive growth, YEP (non-fermentable carbon source) PMID:16738548
- RPP2A (ribosomal protein P2 RPP2A): null, homozygous diploid, competitive growth, YEP (non-fermentable carbon source) PMID:16738548
- CLB5 (B-type cyclin CLB5): null, homozygous diploid, competitive growth, YEP (non-fermentable carbon source) PMID:16738548
- YMR193C-A: null, homozygous diploid, competitive growth, YEP (non-fermentable carbon source) PMID:16738548
- TRM9 (tRNA (carboxymethyluridine(34)-5-O)-methyltransferase): null, homozygous diploid, competitive growth, YEP (non-fermentable carbon source) PMID:16738548
- SCP160 (Scp160p): null, homozygous diploid, competitive growth, YEP (non-fermentable carbon source) PMID:16738548
- RPL24B (60S ribosomal protein eL24 RPL24B): null, homozygous diploid, competitive growth, YEP (non-fermentable carbon source) PMID:16738548
- RPL19B (60S ribosomal protein eL19 RPL19B): null, homozygous diploid, competitive growth, YEP (non-fermentable carbon source) PMID:16738548
- TMA19 (Tma19p): null, homozygous diploid, competitive growth, YEP (non-fermentable carbon source) PMID:16738548
- PSY1 (Dubious open reading frame; unlikely to encode a functional protein, based on available experimental and comparative sequence data; not conserved in closely related Saccharomyces species; 69% of ORF overlaps the uncharacterized ORF YKL075C): null, homozygous diploid, competitive growth, YEP (non-fermentable carbon source) PMID:16738548
- RPS11B (40S ribosomal protein uS17 RPS11B): null, homozygous diploid, competitive growth, YEP (non-fermentable carbon source) PMID:16738548
- NUP2 (nucleoporin NUP2): null, homozygous diploid, competitive growth, YEP (non-fermentable carbon source) PMID:16738548
- IRC13 (Irc13p): null, homozygous diploid, competitive growth, YEP (non-fermentable carbon source) PMID:16738548
- RPS4B (40S ribosomal protein eS4 RPS4B): null, homozygous diploid, competitive growth, YEP (non-fermentable carbon source) PMID:16738548
- RQC1 (Rqc1p): null, homozygous diploid, competitive growth, YEP (non-fermentable carbon source) PMID:16738548
- RPL17B (60S ribosomal protein uL22 RPL17B): null, homozygous diploid, competitive growth, YEP (non-fermentable carbon source) PMID:16738548
- MUS81 (Mus81p): null, homozygous diploid, competitive growth, YEP (non-fermentable carbon source) PMID:16738548
- TUB3 (alpha-tubulin TUB3): null, homozygous diploid, competitive growth, YEP (non-fermentable carbon source) PMID:16738548
- RPL4A (60S ribosomal protein uL4 RPL4A): null, homozygous diploid, competitive growth, YEP (non-fermentable carbon source) PMID:16738548
- DBP3 (RNA-dependent ATPase DBP3): null, homozygous diploid, competitive growth, YEP (non-fermentable carbon source) PMID:16738548
- VAC8 (protein anchor VAC8): null, homozygous diploid, competitive growth, YEP (non-fermentable carbon source) PMID:16738548
- RAD59 (Rad59p): null, homozygous diploid, competitive growth, YEP (non-fermentable carbon source) PMID:16738548
- GIM4 (tubulin-binding prefolding complex subunit GIM4): null, homozygous diploid, competitive growth, YEP (non-fermentable carbon source) PMID:16738548
- SCD6 (Scd6p): null, homozygous diploid, competitive growth, YEP (non-fermentable carbon source) PMID:16738548
- RTT101 (cullin RTT101): null, homozygous diploid, competitive growth, YEP (non-fermentable carbon source) PMID:16738548
- CWC27 (putative peptidylprolyl isomerase CWC27): null, homozygous diploid, competitive growth, YEP (non-fermentable carbon source) PMID:16738548
- RMR1 (Rmr1p): null, homozygous diploid, competitive growth, YEP (non-fermentable carbon source) PMID:16738548
- IDP3 (isocitrate dehydrogenase (NADP(+)) IDP3): null, homozygous diploid, competitive growth, YEP (non-fermentable carbon source) PMID:16738548
- BMH1 (14-3-3 family protein BMH1): null, homozygous diploid, competitive growth, YEP (non-fermentable carbon source) PMID:16738548
- RPS0A (40S ribosomal protein uS2 RPS0A): null, homozygous diploid, competitive growth, YEP (non-fermentable carbon source) PMID:16738548
- RPL36A (60S ribosomal protein eL36 RPL36A): null, homozygous diploid, competitive growth, YEP (non-fermentable carbon source) PMID:16738548
- NEW1 (New1p): null, homozygous diploid, competitive growth, YEP (non-fermentable carbon source) PMID:16738548
- MMS1 (Mms1p): null, homozygous diploid, competitive growth, YEP (non-fermentable carbon source) PMID:16738548
- YBL071C (uncharacterized protein): null, homozygous diploid, competitive growth, YEP (non-fermentable carbon source) PMID:16738548
- RPL11B (60S ribosomal protein uL5 RPL11B): null, homozygous diploid, competitive growth, YEP (non-fermentable carbon source) PMID:16738548
- AIM29 (Aim29p): null, homozygous diploid, competitive growth, YEP (non-fermentable carbon source) PMID:16738548
- GID12 (Gid12p): null, homozygous diploid, competitive growth, YEP (non-fermentable carbon source) PMID:16738548
- ELP3 (Elongator subunit ELP3): null, homozygous diploid, competitive growth, YEP (non-fermentable carbon source) PMID:16738548
- FYV12 (Fyv12p): null, homozygous diploid, competitive growth, YEP (non-fermentable carbon source) PMID:16738548
- YNL226W: null, homozygous diploid, competitive growth, YEP (non-fermentable carbon source) PMID:16738548
- VPS72 (Vps72p): null, homozygous diploid, competitive growth, YEP (non-fermentable carbon source) PMID:16738548
- BIM1 (microtubule-binding protein BIM1): null, homozygous diploid, competitive growth, YEP (non-fermentable carbon source) PMID:16738548
- RPS8A (40S ribosomal protein eS8 RPS8A): null, homozygous diploid, competitive growth, YEP (non-fermentable carbon source) PMID:16738548
- LYS9 (saccharopine dehydrogenase (NADP+, L-glutamate-forming)): null, homozygous diploid, competitive growth, YEP (non-fermentable carbon source) PMID:16738548
- RAD23 (Rad23p): null, homozygous diploid, competitive growth, YEP (non-fermentable carbon source) PMID:16738548
- URA7 (CTP synthase URA7): null, homozygous diploid, competitive growth, YEP (non-fermentable carbon source) PMID:16738548
- YGR054W (translation initiation factor 2A): null, homozygous diploid, competitive growth, YEP (non-fermentable carbon source) PMID:16738548
- RPL8A (60S ribosomal protein eL8 RPL8A): null, homozygous diploid, competitive growth, YEP (non-fermentable carbon source) PMID:16738548
- RPL20A (60S ribosomal protein eL20 RPL20A): null, homozygous diploid, competitive growth, YEP (non-fermentable carbon source) PMID:16738548
- CCW12 (Ccw12p): null, homozygous diploid, competitive growth, YEP (non-fermentable carbon source) PMID:16738548
- RPL24A (60S ribosomal protein eL24 RPL24A): null, homozygous diploid, competitive growth, YEP (non-fermentable carbon source) PMID:16738548
- TRK1 (Trk1p): null, homozygous diploid, competitive growth, YEP (non-fermentable carbon source) PMID:16738548
- LSM7 (Sm-like protein LSM7): null, homozygous diploid, competitive growth, YEP (non-fermentable carbon source) PMID:16738548
- PFD1 (prefolding complex chaperone subunit): null, homozygous diploid, competitive growth, YEP (non-fermentable carbon source) PMID:16738548
- FPS1 (Fps1p): null, homozygous diploid, competitive growth, YEP (non-fermentable carbon source) PMID:16738548
- UPS1 (Ups1p): null, homozygous diploid, competitive growth, YEP (non-fermentable carbon source) PMID:16738548
- ARP8 (Arp8p): null, homozygous diploid, competitive growth, YEP (non-fermentable carbon source) PMID:16738548
- YBR277C: null, homozygous diploid, competitive growth, YEP (non-fermentable carbon source) PMID:16738548
- SND3 (Snd3p): null, homozygous diploid, competitive growth, YEP (non-fermentable carbon source) PMID:16738548
- RPA34 (DNA-directed RNA polymerase I subunit RPA34): null, homozygous diploid, competitive growth, YEP (non-fermentable carbon source) PMID:16738548
- RRP8 (25S rRNA (adenine645-N1)-methyltransferase): null, homozygous diploid, competitive growth, YEP (non-fermentable carbon source) PMID:16738548
- DHH1 (DExD/H-box ATP-dependent RNA helicase DHH1): null, homozygous diploid, competitive growth, YEP (non-fermentable carbon source) PMID:16738548
- PAC10 (tubulin-binding prefolding complex subunit PAC10): null, homozygous diploid, competitive growth, YEP (non-fermentable carbon source) PMID:16738548
- RPS18B (40S ribosomal protein uS13 RPS18B): null, homozygous diploid, competitive growth, YEP (non-fermentable carbon source) PMID:16738548
- IRC15 (Irc15p): null, homozygous diploid, competitive growth, YEP (non-fermentable carbon source) PMID:16738548
- NST1 (Nst1p): null, homozygous diploid, competitive growth, YEP (non-fermentable carbon source) PMID:16738548
- REX3 (RNA exonuclease): null, homozygous diploid, competitive growth, YEP (non-fermentable carbon source) PMID:16738548
- RPN4 (stress-regulated transcription factor RPN4): null, homozygous diploid, competitive growth, YEP (non-fermentable carbon source) PMID:16738548
- RPL8B (60S ribosomal protein eL8 RPL8B): null, homozygous diploid, competitive growth, YEP (non-fermentable carbon source) PMID:16738548
- RAD57 (putative DNA-dependent ATPase RAD57): null, homozygous diploid, competitive growth, YEP (non-fermentable carbon source) PMID:16738548
- TSR3 (ribosome biogenesis protein TSR3): null, homozygous diploid, competitive growth, YEP (non-fermentable carbon source) PMID:16738548
- SIN4 (Sin4p): null, homozygous diploid, competitive growth, YEP (non-fermentable carbon source) PMID:16738548
- CHL1 (DNA helicase): null, homozygous diploid, competitive growth, YEP (non-fermentable carbon source) PMID:16738548
- ISR1 (putative protein kinase ISR1): null, homozygous diploid, competitive growth, YEP (non-fermentable carbon source) PMID:16738548
- RPL35B (60S ribosomal protein uL29 RPL35B): null, homozygous diploid, competitive growth, YEP (non-fermentable carbon source) PMID:16738548
- CBC2 (nuclear cap-binding protein subunit CBC2): null, homozygous diploid, competitive growth, YEP (non-fermentable carbon source) PMID:16738548
- BRR1 (Brr1p): null, homozygous diploid, competitive growth, YEP (non-fermentable carbon source) PMID:16738548
- PUF6 (Puf6p): null, homozygous diploid, competitive growth, YEP (non-fermentable carbon source) PMID:16738548
- RPS14A (40S ribosomal protein uS11 RPS14A): null, homozygous diploid, competitive growth, YEP (non-fermentable carbon source) PMID:16738548
- RPS24B (40S ribosomal protein eS24 RPS24B): null, homozygous diploid, competitive growth, YEP (non-fermentable carbon source) PMID:16738548
- RPS30B (40S ribosomal protein eS30 RPS30B): null, homozygous diploid, competitive growth, YEP (non-fermentable carbon source) PMID:16738548
- RPL37B (60S ribosomal protein eL37 RPL37B): null, homozygous diploid, competitive growth, YEP (non-fermentable carbon source) PMID:16738548
- RPA14 (DNA-directed RNA polymerase I subunit RPA14): null, homozygous diploid, competitive growth, YEP (non-fermentable carbon source) PMID:16738548
- RPS23A (40S ribosomal protein uS12 RPS23A): null, homozygous diploid, competitive growth, YEP (non-fermentable carbon source) PMID:16738548
- ACE2 (DNA-binding transcription factor ACE2): null, homozygous diploid, competitive growth, YEP (non-fermentable carbon source) PMID:16738548
- SRB2 (Srb2p): null, homozygous diploid, competitive growth, YEP (non-fermentable carbon source) PMID:16738548
- POM34 (Pom34p): null, homozygous diploid, competitive growth, YEP (non-fermentable carbon source) PMID:16738548
- IST3 (U2 snRNP complex subunit IST3): null, homozygous diploid, competitive growth, YEP (non-fermentable carbon source) PMID:16738548
- TPP1 (polynucleotide 3'-phosphatase): null, homozygous diploid, competitive growth, YEP (non-fermentable carbon source) PMID:16738548
- YDL041W: null, homozygous diploid, competitive growth, YEP (non-fermentable carbon source) PMID:16738548
- YPL080C (uncharacterized protein): null, homozygous diploid, competitive growth, YEP (non-fermentable carbon source) PMID:16738548
- RPS17B (40S ribosomal protein eS17 RPS17B): null, homozygous diploid, competitive growth, YEP (non-fermentable carbon source) PMID:16738548
- ALD6 (aldehyde dehydrogenase (NADP(+)) ALD6): null, homozygous diploid, competitive growth, YEP (non-fermentable carbon source) PMID:16738548
- RPP1B (ribosomal protein P1 RPP1B): null, homozygous diploid, competitive growth, YEP (non-fermentable carbon source) PMID:16738548
- REI1 (Rei1p): null, homozygous diploid, competitive growth, YEP (non-fermentable carbon source) PMID:16738548
- RPL31B (60S ribosomal protein eL31 RPL31B): null, homozygous diploid, competitive growth, YEP (non-fermentable carbon source) PMID:16738548
- ELM1 (serine/threonine protein kinase ELM1): null, homozygous diploid, competitive growth, YEP (non-fermentable carbon source) PMID:16738548
- RAD10 (DNA repair protein RAD10): null, homozygous diploid, competitive growth, YEP (non-fermentable carbon source) PMID:16738548
- ULS1 (translocase ULS1): null, homozygous diploid, competitive growth, YEP (non-fermentable carbon source) PMID:16738548
- YGR064W: null, homozygous diploid, competitive growth, YEP (non-fermentable carbon source) PMID:16738548
- MTC7 (Mtc7p): null, homozygous diploid, competitive growth, YEP (non-fermentable carbon source) PMID:16738548
- ATS1 (Ats1p): null, homozygous diploid, competitive growth, YEP (non-fermentable carbon source) PMID:16738548
- IKI3 (Elongator subunit IKI3): null, homozygous diploid, competitive growth, YEP (non-fermentable carbon source) PMID:16738548
- YGL072C: null, homozygous diploid, competitive growth, YEP (non-fermentable carbon source) PMID:16738548
- RAD18 (E3 ubiquitin-protein ligase RAD18): null, homozygous diploid, competitive growth, YEP (non-fermentable carbon source) PMID:16738548
- ACL1 (ribosomal protein chaperone ACL1): null, homozygous diploid, competitive growth, YEP (non-fermentable carbon source) PMID:16738548
- YML094C-A: null, homozygous diploid, competitive growth, YEP (non-fermentable carbon source) PMID:16738548
- JJJ1 (Jjj1p): null, homozygous diploid, competitive growth, YEP (non-fermentable carbon source) PMID:16738548
- RPS6B (40S ribosomal protein eS6 RPS6B): null, homozygous diploid, competitive growth, YEP (non-fermentable carbon source) PMID:16738548
- CIN8 (kinesin motor protein CIN8): null, homozygous diploid, competitive growth, YEP (non-fermentable carbon source) PMID:16738548
- CCR4 (CCR4-NOT core exoribonuclease subunit CCR4): null, homozygous diploid, competitive growth, YEP (non-fermentable carbon source) PMID:16738548
- YPK1 (serine/threonine protein kinase YPK1): null, homozygous diploid, competitive growth, YEP (non-fermentable carbon source) PMID:16738548
- SPT4 (transcription elongation factor SPT4): null, homozygous diploid, competitive growth, YEP (non-fermentable carbon source) PMID:16738548
- ECM30 (Ecm30p): null, homozygous diploid, competitive growth, YEP (non-fermentable carbon source) PMID:16738548
- EFT2 (elongation factor 2): null, homozygous diploid, competitive growth, YEP (non-fermentable carbon source) PMID:16738548
- YPL062W (uncharacterized protein): null, homozygous diploid, competitive growth, YEP (non-fermentable carbon source) PMID:16738548
- LSM1 (Lsm1p): null, homozygous diploid, competitive growth, YEP (non-fermentable carbon source) PMID:16738548
- RPS29A (40S ribosomal protein uS14 RPS29A): null, homozygous diploid, competitive growth, YEP (non-fermentable carbon source) PMID:16738548
